Signature: Testicular_Weinschenk02_26genes
Species: Homo sapiens
Database: GeneSigDB
Description: Table 1. Genes overexpressed in RCC01 b Gene symbols and names refer to GeneCards (http://bioinformatics.weizmann.ac.il/cards); whenever possible  symbols approved by the HUGO Gene Nomenclature Committee were used. c http://www.licr.org/SEREX.html. d Oncogenes  tumor suppressor genes  or genes overexpressed in cancer. e Expression in tumor relative to corresponding normal tissue. f EE  exclusively expressed in tumor  not in normal tissue.
Tissue: Testicular
Study organism: Human
Platform: affy_HuGeneFL
Source paper: PMID 12384544, Table11

Genes (26):
TGFA CP TYMS PRUNE2 PTHLH ANG MMP1 BTN3A2 PLIN2 INHBB SHMT1 GAL3ST1 EGFR ASPA HSF4 AOC1 ENPP2 P4HA1 PLD1 VEGFA GSTA2 ESM1 CA9 SMPDL3A LGALS2
FOLR1
